# CT62

Organism: Homo sapiens
Source: miEAA, miRTarBase mature

microRNAs (7):
hsa-miR-219a-2-3p, hsa-miR-3117-5p, hsa-miR-500a-5p, hsa-miR-500b-5p, hsa-miR-362-5p, hsa-miR-6716-5p, hsa-miR-489-3p
